Organism: Homo sapiens
Source: Enrichr library PhenGenI Association 2021
Set type: genes mapped to variants associated with a trait
Resource: https://www.ncbi.nlm.nih.gov/gap/phegeni

Genes (499):
ABCC4, ADAM29, ADAMTS16, ADAT2, ADGRB3, ADIPOR1P1, AGAP1, AGMO, AIF1, AKAIN1, ALDH7A1P2, ALG3P1, ANKLE1, AP4B1, APOBEC3A, AQP4, AREG, ARHGEF5, ARRDC3-AS1, ATE1, ATP10A, ATP5F1BP1, ATP6V1G2-DDX39B, ATXN2, B3GAT2,
BABAM1, BAG6, BCAS3, BMPR1B, BORCS6, BRAP, BRCA2, BTC, BTNL2, BTNL8, BUD13, C2, C6orf15, CABLES1, CADPS, CAPSL, CASC16, CAVIN4, CBLN2, CBX4, CBX8, CCDC117, CCDC170, CCDC196, CCDC88C,
CCDC91, CCN3, CCND1, CCSER1, CDCA7, CDH11, CDKN2A-AS1, CDKN2B-AS1, CDON, CDSN, CDYL2, CEMIP2, CFB, CHCHD3P2, CHCHD4P2, CHMP4B, CHST9, CLEC16A, CLEC18B, CNGA3, COL18A1, COL1A1, CPNE5, CRACR2A, CRADD,
CTNNA2, CUX2P1, CYCSP42, CYYR1, CYYR1-AS1, DAOA-AS1, DCLK1, DCLRE1B, DDX39B, DHFRP2, DHX16, DIRC3, DLX2, DNAJC1, DNM1L, DOCK4, DPF3, EBF1, EBF4, ECE1, ECHDC3, EFNA5, EHMT2, EIF3M, EIF4A1P7,
ELL, ELMO1, EMBP1, EMID1, ENPP2, EPHA4, EPM2A, ERBB4, ERVFRD-3, ESR1, FBN1, FENDRR, FGD4, FGF10-AS1, FGFR2, FGFR3P1, FHIT, FLJ46284, FLRT2, FLT1, FOXF2, FOXQ1, FRY, FTO, GALC,
GALNT15, GAPDHP26, GAPDHP71, GBA1LP, GCKR, GDPD1, GLG1, GLI2, GNAI2P1, GPBP1, GPC5-AS1, GPC6, GPHN, GPR26, GRAMD1B, GRID1-AS1, GRIK1, GRM7, GTF3AP4, GTSCR1, HAS2-AS1, HCG22, HCG23, HCG26, HCG27,
HCN1, HIGD1AP18, HIGD1AP6, HLA-B, HLA-C, HLA-DMB, HLA-DOB, HLA-DQA1, HLA-DQA2, HLA-DQB1, HLA-DQB2, HLA-DRA, HLA-DRB1, HLA-DRB5, HLA-DRB9, HLA-S, HLA-X, HNF1B, HNF4G, HNRNPA1P2, HNRNPA1P38, HNRNPA1P58, HSCB, HSP90AA6P, HSPA12A,
HYCC2, IDH3B, IFITM9P, IL7R, IMPDH1P8, INHBB, ITGA6, ITPR1, JAKMIP1, KAT6B, KCNH1, KCNN4, KCNS3, KIF26B, KIT, KLF4, KLHL1, KRT18P38, KRT8, LDHBP3, LGR6, LINC-PINT, LINC00160, LINC00290, LINC00309,
LINC00310, LINC00395, LINC00589, LINC00595, LINC00613, LINC00824, LINC00917, LINC00922, LINC01101, LINC01122, LINC01140, LINC01153, LINC01270, LINC01376, LINC01488, LINC01541, LMO4, LMOD1, LOC101927285, LOC101927518, LOC101927764, LOC101927835, LOC101928272, LOC101928890, LOC101929163,
LOC101929165, LOC101929486, LOC101929710, LOC102723629, LOC102724849, LOC642484, LOHAN2, LSP1, LY86-AS1, LYPLA1P3, MAML2, MAP2K1P1, MAP3K1, MAP3K20, MAPKAPK5P1, MARK2P12, MCCD1, MCUR1, MDM4, MECOM, MESTP4, MGAT5, MICA, MICB, MIER3,
MIR1208, MIR124-1, MIR125B2, MIR1302-7, MIR2052HG, MIR3144, MIR3148, MIR3164, MIR4268, MIR4433B, MIR4457, MIR4493, MIR4693, MIR4757, MIR4785, MIR5007, MIR548P, MIR5681B, MIR6082, MIR651, MIR6808, MLLT10, MMRN1, MRPS30, MRPS36P3,
MRTFA, MSRA, MTCL1, MTCO3P1, MTHFS, MTND1P36, MTND4P3, MTX1, MXRA8, MYEOV, NCKAP5, NDUFB3, NEBL, NEK10, NEK4P1, NELFE, NKAIN2, NOTCH4, NPAS3, NRBF2P5, NRIP1, NRSN1, NSG2, NTN1, NTRK3,
NTSR1, NWD2, NXPH1, OFCC1, OR8A1, OR8A3P, OR8B12, OSBPL2, OSBPL6, OSTF1P1, OVOL1-AS1, PARVB, PAX9, PBX1, PCAT18, PCBP2P3, PCBP3, PCDH15, PDE4D, PELATON, PELI2, PEX14, PFKFB3, PGAM1P5, PGCKA1,
PHB2P1, PIGH, PKIA, PKNOX2, PLCG2, PLPPR1, PLXNC1, PNPLA4, POLR1A, POU5F1, PPIAP14, PPIAP9, PPIL3, PPM1E, PRC1, PRC1-AS1, PRKACB, PROSER2, PRR33, PRRC2A, PSORS1C1, PSORS1C3, PTCD3, PTHLH, PTPN4,
PZP2P, RAB5CP2, RAD51B, RAD52, RALB, RALY, RANBP9, RBMS3-AS3, RCCD1, RDH14, RELN, RNA5SP109, RNA5SP173, RNA5SP205, RNA5SP291, RNA5SP397, RNA5SP94, RNF146, RNU7-88P, RNY1P8, ROPN1L, RPH3AL, RPL13AP15, RPL13AP25, RPL15P15,
RPL17P25, RPL17P33, RPL18P7, RPL21P126, RPL21P43, RPL26P19, RPL27P7, RPL30P11, RPL31P27, RPL31P48, RPL32P28, RPL34P25, RPL36AP6, RPL36P14, RPL38P3, RPL39P32, RPL3P2, RPL5P15, RPL7P45, RPL7P61, RPL9P19, RPP40P2, RPS12P25, RPS26P10, RPS26P39,
RPS27P20, RPS2P1, RPS2P18, RPS3AP5, RPS5P2, RSPO2, SAMD5, SCARB2, SEMA3A, SEMA6D, SERPINA2, SERPINA6, SETD9, SFTA1P, SH2B3, SH3BP4, SIAH2, SINHCAFP3, SLC19A1, SLC25A37, SLC31A1P1, SLC45A1, SLC4A7, SLFN14, SMC2,
SMIM21, SNRPEP8, SNX17, SNX32, SPACA7, SPOCK1, SQOR, STAG3L4, STEAP2-AS1, STXBP4, SV2C, SYT17, SYT6, TAB2, TANK, TAP2, TBX3, TBX5-AS1, TCF19, TCF7L2, TCP1P3, TENT5A, TERF1P3, TERT, TET2,
TEX47, TGFBR2, THSD4, TLR1, TLR6, TMEM132B, TMEM175, TMEM45B, TNFRSF10A, TNFSF10, TNIP3, TNNT3, TNP1, TNXB, TOX3, TRIM33, TRIM37, TRPS1, TRQ-TTG4-1, TRV-TAC3-1, TSBP1, TUBGCP3, UBA52P7, UBE3A, UNC5C,
UNC5D, USP44, USP6NL, USP8P1, UST, VPS13C, VWA3B, WASF5P, WDR43, WT1-AS, XPOTP1, YAP1P1, YBX1P1, YPEL2, ZBED6, ZC3H11A, ZDHHC20P2, ZFAT, ZMIZ1, ZMIZ1-AS1, ZNF365, ZNF516, ZNF577, ZNF613

Set: Breast Neoplasms
